# BAZ2A (bromodomain adjacent to zinc finger domain 2A)

Organism: Homo sapiens
Source: ChEA3 tissue library, ovary
Content: genes co-expressed with the factor in samples of this tissue

Co-expressed genes (300):
RBM33, NKD2, SKIDA1, SPN, MNT, GSE1, POM121, ZNF652, NOS1, ABCB5, PRR12, LIMD2, CSF2RBP1, ZBTB12BP, SLC22A20P, DLGAP3, H2BP1, CHRM2, GZMM, CACNA1H, ZNF446, AXIN1, NLRP1, CAMK4, BTF3P4,
SSX5, CHRNB1, ALDH7A1P2, SEPTIN5, NUS1P1, CD22, HLX, TIRAP, JAKMIP3, ERF, GGN, IGHVIV-44-1, GGA2, MMP9, LRRC74B, ZNF462, NLRC3, KCNC4, TNFRSF4, PRKD2, SLC25A42, MEF2D, POM121C, GRAP2, ADRA2A,
ETV4, MAX, DGKA, MPEG1, BCL11B, GDF1, VEGFB, ZNF75A, RP11-1212A22.1, CD99P1, NCOR2, CD68, PCNX3, ANOS2P, SETD1B, ADGRG5, PLCB2, SDHAP2, MAU2, DUSP22, TMEM127, CTBP1, TMC8, MIB2, IGLV1-51,
RP11-106M3.2, ZNF746, HBA1, PF4, SETD1A, RP11-188C12.2, NHSL2, STAT5A, LDB3, NFATC1, KCNJ10, PNPLA7, CTC-281F24.5, WDR90, RNF44, KLHL26, ATP2A3, ADGRA2, SRCAP, AKNA, KXD1, PAX4, ARHGAP45, CCDC32, RMND5B,
NR2F2, KMT2B, RPL7L1P4, CSNK1G1, KIFC1, WDR24, HCFC1, NISCH, RUSF1, STAB1, SYT2, IGHA1, H2BP2, BANP, FOXK1, EDARADD, PKD1P1, CREB5, CARMIL2, USP26, PSKH1, KMT2D, MINK1, NOTCH1, RAB11B,
DHFR2, ZDHHC8, ABHD15, SHFL, PLXNA1, NEURL4, GAK, RP11-404F10.5, LZTR1, CH507-9B2.5, HINT3, TLE3, SEPTIN3, CLDN5, EXOC3L4, PLXNB2, TIFAB, FBXL14, NALF2, MLYCD, EP400, BAHCC1, SEPTIN1, RBM10, PPEF1,
MYO9B, ZSWIM8, TBX4, CAMTA2, LDLRAD4, MGRN1, EHMT1, OBSCN, ARHGEF10L, ZMIZ2, POMT1, GMIP, CYBC1, SLC12A7, CD7, FAM180B, SLC25A2, LIMD1, UNKL, SGSH, TBC1D22A, SH2D3C, FCGR2A, HBA2, TIGIT,
SASH3, PRMT2IP, PTPRCAP, HBZP1, ST3GAL2, CIB2, TBC1D17, TTYH3, SBF1, WFS1, ARID1A, CROCCP2, GFI1, DGKQ, BRD4, CH17-38B12.4, ZAP70, NLRC5, NPEPL1, TSSK6, CCDC88B, LMF1, IRF8, ZBTB45, FBRS,
MTND5P15, MAPK9, TNK2, RP11-12J10.3, AC009518.3, CTDSP1, AHDC1, TNFRSF21, KIF21B, PRDM15, TNFRSF25, WASH6P, AGAP2, TP53I11, GTPBP1, CD37, CCDC88C, RNF175, CSMD1, KRT72, SH3TC1, ZNF710, ATP13A1, LFNG, RUNDC3B,
GOLGA2P11, FCMR, TYK2, KDM4B, CSK, RALGDS, KLF13, UBE2O, RP11-29H23.6, CD72, PHOSPHO1, BCL9L, TAF1C, CHFR, RNF166, ESCO1, FERMT3, D2HGDH, PASK, FBXL15, PKD1P5, HS6ST1P1, ARHGAP4, HIVEP3, PIGQ,
MANF, SCNN1D, TBC1D26, RAI1, DCAKD, PRPF40B, HNRNPA1L3, TMEM175, PNPLA6, MYO1G, SYNPO2L, ESS2, RNASE10, C10orf53, LMTK1, MICALL2, GRK2, FAM20C, PRKCB, ADCY9, CACNA2D2, AC016739.2, GFOD3P, PKD1P6, RP1-130L23.1,
ARRB2, RNH1, SIAE, CLCN7, NKD1, TMEM121, HDAC5, CDC5L, TRBC1, HERC2, TNIP3, AP002414.1, IL2RB, FRMD4A, ZNF324, MYO15B, CTXN1, RP11-512N21.1, MGAT3, TRAPPC12, ABTB1, KCNT1, AC114755.7, CICP14, VWF
